# positive regulation of neuromuscular synaptic transmission

Organism: Xenopus tropicalis
Source: Gene Ontology annotations
Aspect: biological process
Evidence codes: IBA biological aspect of ancestor

Any process that activates or increases the frequency, rate or extent of neuromuscular synaptic transmission.

Genes annotated directly (1):
- rapsn (receptor associated protein of the synapse): involved in, IBA

Identifier: GO:1900075
Parent terms: is a positive regulation of synaptic transmission; is a regulation of neuromuscular synaptic transmission
Regulates: positively regulates neuromuscular synaptic transmission
